Gene-disease associations from all sources, text mining included, DisGeNET
Organism: Homo sapiens

Lysine measurement: PRKN, ASPG, LINC00598
Lysosomal beta-mannosidase deficiency: MANBA
MACROCEPHALY AND EPILEPTIC ENCEPHALOPATHY: MAPK10, DGKD
MACROCEPHALY, ACQUIRED, WITH IMPAIRED INTELLECTUAL DEVELOPMENT: NFIB
MACROCEPHALY, DYSMORPHIC FACIES, AND PSYCHOMOTOR RETARDATION: HERC1
MACROCEPHALY, MACROSOMIA, AND FACIAL DYSMORPHISM SYNDROME: RNF135
MACROCEPHALY/AUTISM SYNDROME: PTEN, HEPACAM
MACROCEPHALY/MEGALENCEPHALY SYNDROME, AUTOSOMAL RECESSIVE: TBC1D7
MACRODACTYLY, SOMATIC: PIK3CA
MACROGLOBULINEMIA, WALDENSTROM, SUSCEPTIBILITY TO, 1: MYD88
MACROPHTHALMIA, COLOBOMATOUS, WITH MICROCORNEA: CRIM1, MACOM
MACROTHROMBOCYTOPENIA AND PROGRESSIVE SENSORINEURAL DEAFNESS: MYH9
MACULAR DEGENERATION, AGE-RELATED, 1, SUSCEPTIBILITY TO: HMCN1
MACULAR DEGENERATION, AGE-RELATED, 12: CX3CR1
MACULAR DEGENERATION, AGE-RELATED, 13: CFI
MACULAR DEGENERATION, AGE-RELATED, 13, SUSCEPTIBILITY TO: CFI
MACULAR DEGENERATION, AGE-RELATED, 14: CFB, C2
MACULAR DEGENERATION, AGE-RELATED, 15: C9
MACULAR DEGENERATION, AGE-RELATED, 2, SUSCEPTIBILITY TO: ABCA4
MACULAR DEGENERATION, AGE-RELATED, 3: FBLN5
MACULAR DEGENERATION, AGE-RELATED, 4 (disorder): CFH
MACULAR DEGENERATION, AGE-RELATED, 5: ERCC6
MACULAR DEGENERATION, AGE-RELATED, 8: ARMS2
MACULAR DEGENERATION, AGE-RELATED, 9, SUSCEPTIBILITY TO: C3
MACULAR DEGENERATION, AGE-RELATED, NEOVASCULAR TYPE, SUSCEPTIBILITY TO: HTRA1
MACULAR DEGENERATION, X-LINKED ATROPHIC: RPGR
MACULAR DYSTROPHY WITH CENTRAL CONE INVOLVEMENT: MFSD8
MACULAR DYSTROPHY, ATYPICAL VITELLIFORM: GPT
MACULAR DYSTROPHY, PATTERNED, 1: PRPH2
MACULAR DYSTROPHY, PATTERNED, 3: MAPKAPK3, MAPK14, VEGFA
MACULAR DYSTROPHY, VITELLIFORM, 1: GPT
MACULAR DYSTROPHY, VITELLIFORM, 4: IMPG1
MACULAR DYSTROPHY, VITELLIFORM, 5: IMPG2
MAGT1 Deficiency: PLCG1, TUSC3, MAGT1
MAJOR DEPRESSIVE DISORDER, INCREASED RECURRENCE OF DEPRESSIVE EPISODES IN, SUSCEPTIBILITY TO: FKBP5
MALARIA, CEREBRAL, SUSCEPTIBILITY TO (finding): ICAM1
MALARIA, SUSCEPTIBILITY TO (finding): SLC4A1, CD36, G6PD, HBB, MAPKAPK3
MALE GENITAL ABNORMALITIES: ESR1
MALE GERM CELL TUMOR, SOMATIC: BCL10
MALE PSEUDOHERMAPHRODITISM: DEFICIENCY OF TESTICULAR 17,20-DESMOLASE: AKR1C2, AKR1C4, HMBOX1
